Organism: Macaca mulatta
Source: Gene Ontology annotations
Aspect: biological process
Evidence codes: IBA biological aspect of ancestor; IEA electronic annotation

Genes annotated directly (1):
- NOA1 (nitric oxide associated 1): involved in, IBA; IEA

Genes annotated directly: involved in, IEA (6):
- RBFA (ribosome binding factor A)
- METTL15 (methyltransferase like 15)
- METTL17 (methyltransferase like 17)
- MCAT (malonyl-CoA-acyl carrier protein transacylase)
- TFB1M (transcription factor B1, mitochondrial)
- ERAL1 (Era like 12S mitochondrial rRNA chaperone 1)

GO term: mitochondrial small ribosomal subunit assembly
The aggregation, arrangement and bonding together of a set of components to form a mitochondrial small ribosomal subunit.
Identifier: GO:0180026
Parent terms: is a ribosomal small subunit assembly; part of mitochondrial ribosome assembly
